# heme transport

Organism: Homo sapiens
Source: Harmonizome dataset GO Biological Process Annotations
Set type: biological process
Association: gene-biological process associations from curated gene annotations
Measurement: association by literature curation

The directed movement of heme, any compound of iron complexed in a porphyrin (tetrapyrrole) ring, into, out of or within a cell, or between cells, by means of some agent such as a transporter or pore. (Gene Ontology, GO_0015886)

Genes (9):
- HPX (hemopexin)
- HRG (histidine rich glycoprotein)
- FLVCR2 (FLVCR choline and putative heme transporter 2)
- SLC48A1 (solute carrier family 48 member 1)
- SLC46A1 (solute carrier family 46 member 1)
- ABCG2 (ATP binding cassette subfamily G member 2 (JR blood group))
- FLVCR1 (FLVCR choline and heme transporter 1)
- ABCB6 (ATP binding cassette subfamily B member 6 (LAN blood group))
- ABCB7 (ATP binding cassette subfamily B member 7)

Link: http://amigo.geneontology.org/amigo/term/GO:0015886
